# Neural Stem cell:Undefined

Organism: Homo sapiens
Source: Enrichr library CellMarker Augmented 2021
Set type: marker genes of a cell type
Resource: http://biocc.hrbmu.edu.cn/CellMarker/

Genes (58):
FUT4, FOXD3, ID2, ABCG2, PDGFRA, SLAIN1, RXRA, CTNNB1, FZD9, SOX21, MSI1, GFAP, CDCP1, NR6A1, OTX2, NOTCH2, VIM, FGFR4, PAX6, PRKCZ, SOX9, GATA2, SOX11, CDH2, ZIC1,
CXCR4, ROR2, SFRP2, NOG, NCAM1, NES, BMI1, SOX2, HOXB1, CALCR, NEUROD1, FGFR2, FABP7, PAX3, NR2F1, PROM1, NUMB, TRAF4, PMP2, MSX1, GABPA, ASCL1, NGFR, MSI2, SOX1,
SLC2A1, METRN, PROM2, NOTCH1, GNL3, RUNX1, SMARCA4, LRTM1
